microRNA set: GO0036152 phosphatidylethanolamine acyl chain remodeling
Species: Homo sapiens
Database: miEAA, miRWalk GO mature

microRNAs (23):
hsa-miR-92a-3p hsa-miR-10b-5p hsa-miR-15a-5p hsa-miR-92b-3p hsa-miR-335-5p hsa-miR-99b-5p hsa-miR-125b-5p hsa-miR-449c-5p hsa-miR-10a-5p hsa-miR-146b-5p hsa-miR-338-3p hsa-miR-98-5p hsa-miR-155-5p hsa-miR-331-3p hsa-miR-125a-5p hsa-miR-124-3p hsa-miR-326 hsa-miR-181a-5p hsa-miR-128-3p hsa-miR-132-3p hsa-let-7b-5p hsa-miR-2116-3p hsa-miR-30a-5p
